Gene list: neuroblast
Species: Homo sapiens
Database: Harmonizome dataset TISSUES Curated Tissue Protein Expression Evidence Scores
Description: Any embryonic cell which develops into a nerve cell or neuron; an immature nerve cell. (BRENDA Tissue and Enzyme Source Ontology, BTO_0000930)
Set type: tissue
Association: protein-tissue associations by integrating evidence from manual literature curation
Measurement: association by literature curation

Genes (125):
- AHNAK2 (AHNAK nucleoprotein 2)
- AIF1 (allograft inflammatory factor 1)
- AMOTL2 (angiomotin like 2)
- APH1A (aph-1A gamma-secretase subunit)
- APH1B (aph-1B gamma-secretase subunit)
- APOBEC3H (apolipoprotein B mRNA editing enzyme catalytic subunit 3H)
- APRT (adenine phosphoribosyltransferase)
- ASCC1 (activating signal cointegrator 1 complex subunit 1)
- ATG16L2 (autophagy related 16 like 2)
- ATP2C1 (ATPase secretory pathway Ca2+ transporting 1)
- ATP6V0A2 (ATPase H+ transporting V0 subunit a2)
- BCL2L13 (BCL2 like 13)
- BLTP2 (bridge-like lipid transfer protein family member 2)
- C19orf47 (chromosome 19 open reading frame 47)
- CACNA1A (calcium voltage-gated channel subunit alpha1 A)
- CAPN2 (calpain 2)
- CCL2 (C-C motif chemokine ligand 2)
- CD14 (CD14 molecule)
- CD164 (CD164 molecule)
- CD44 (CD44 molecule (IN blood group))
- CDK13 (cyclin dependent kinase 13)
- CDK15 (cyclin dependent kinase 15)
- CDS1 (CDP-diacylglycerol synthase 1)
- CENPU (centromere protein U)
- CHD1L (chromodomain helicase DNA binding protein 1 like)
- CHRDL1 (chordin like 1)
- CLU (clusterin)
- CNTNAP3B (contactin associated protein family member 3B)
- CSNK1G3 (casein kinase 1 gamma 3)
- CXCL11 (C-X-C motif chemokine ligand 11)
- CXCR3 (C-X-C motif chemokine receptor 3)
- DACH2 (dachshund family transcription factor 2)
- DCTN4 (dynactin subunit 4)
- DDX56 (DEAD-box helicase 56)
- DNM2 (dynamin 2)
- DPP9 (dipeptidyl peptidase 9)
- DZANK1 (double zinc ribbon and ankyrin repeat domains 1)
- EEF2K (eukaryotic elongation factor 2 kinase)
- FAHD1 (FAH domain containing oxaloacetate decarboxylase 1)
- FAM234A (family with sequence similarity 234 member A)
- FCSK (fucose kinase)
- FGF9 (fibroblast growth factor 9)
- FRMD5 (FERM domain containing 5)
- GAPDH (glyceraldehyde-3-phosphate dehydrogenase)
- GLIPR1 (GLI pathogenesis related 1)
- HECTD4 (HECT domain E3 ubiquitin protein ligase 4)
- HIF1A (hypoxia inducible factor 1 subunit alpha)
- HNRNPA2B1 (heterogeneous nuclear ribonucleoprotein A2/B1)
- HOOK3 (hook microtubule tethering protein 3)
- HYOU1 (hypoxia up-regulated 1)
- IKBKG (inhibitor of nuclear factor kappa B kinase regulatory subunit gamma)
- KCNE5 (potassium voltage-gated channel subfamily E regulatory subunit 5)
- KCNMA1 (potassium calcium-activated channel subfamily M alpha 1)
- KIAA1549L (KIAA1549 like)
- KIF13A (kinesin family member 13A)
- LRRN2 (leucine rich repeat neuronal 2)
- MACIR (macrophage immunometabolism regulator)
- MAP4K4 (mitogen-activated protein kinase kinase kinase kinase 4)
- MCM8 (minichromosome maintenance 8 homologous recombination repair factor)
- MID1 (midline 1)
- MTDH (metadherin)
- NBL1 (NBL1, DAN family BMP antagonist)
- NDUFB9 (NADH:ubiquinone oxidoreductase subunit B9)
- NEMF (nuclear export mediator factor)
- NLRP11 (NLR family pyrin domain containing 11)
- NOL4L (nucleolar protein 4 like)
- NOS2 (nitric oxide synthase 2)
- NUDT6 (nudix hydrolase 6)
- NUMB (NUMB endocytic adaptor protein)
- NXPE3 (neurexophilin and PC-esterase domain family member 3)
- PARD3B (par-3 family cell polarity regulator beta)
- PATL1 (PAT1 homolog 1, processing body mRNA decay factor)
- PDCD4 (programmed cell death 4)
- PGM1 (phosphoglucomutase 1)
- PHF20 (PHD finger protein 20)
- PKM (pyruvate kinase M1/2)
- POU5F1B (POU class 5 homeobox 1B)
- PRKAG1 (protein kinase AMP-activated non-catalytic subunit gamma 1)
- PRRG1 (proline rich and Gla domain 1)
- RBM23 (RNA binding motif protein 23)
- RFX4 (regulatory factor X4)
- RIN1 (Ras and Rab interactor 1)
- RIT2 (Ras like without CAAX 2)
- RNF13 (ring finger protein 13)
- RSPO4 (R-spondin 4)
- SACS (sacsin molecular chaperone)
- SAV1 (salvador family WW domain containing protein 1)
- SDF2 (stromal cell derived factor 2)
- SGK1 (serum/glucocorticoid regulated kinase 1)
- SLC27A3 (solute carrier family 27 member 3)
- SLC46A1 (solute carrier family 46 member 1)
- SMC3 (structural maintenance of chromosomes 3)
- SNAP47 (synaptosome associated protein 47)
- SNTG1 (syntrophin gamma 1)
- SNTG2 (syntrophin gamma 2)
- SPRED1 (sprouty related EVH1 domain containing 1)
- SPRED2 (sprouty related EVH1 domain containing 2)
- SUFU (SUFU negative regulator of hedgehog signaling)
- TLR3 (toll like receptor 3)
- TMED1 (transmembrane p24 trafficking protein 1)
- TMEM102 (transmembrane protein 102)
- TNC (tenascin C)
- TNFRSF19 (TNF receptor superfamily member 19)
- TP53 (tumor protein p53)
- TRIM29 (tripartite motif containing 29)
- TRIM34 (tripartite motif containing 34)
- TRIM47 (tripartite motif containing 47)
- TRIM6 (tripartite motif containing 6)
- TRIM6-TRIM34 (TRIM6-TRIM34 readthrough)
- TRIM8 (tripartite motif containing 8)
- TTC41P (tetratricopeptide repeat domain 41, pseudogene)
- TXNRD1 (thioredoxin reductase 1)
- UBAC1 (UBA domain containing 1)
- UBE2F (ubiquitin conjugating enzyme E2 F (putative))
- VCAN (versican)
- VCP (valosin containing protein)
- VEGFC (vascular endothelial growth factor C)
- VTI1B (vesicle transport through interaction with t-SNAREs 1B)
- WDR62 (WD repeat domain 62)
- WNK1 (WNK lysine deficient protein kinase 1)
- XXYLT1 (xyloside xylosyltransferase 1)
- ZFP64 (ZFP64 zinc finger protein)
- ZGRF1 (zinc finger GRF-type containing 1)
- ZNF660 (zinc finger protein 660)
- ZNFX1 (zinc finger NFX1-type containing 1)
